multi-pass transmembrane protein insertion into ER membrane
Mus musculus, Gene Ontology annotations

A process of protein insertion of multi-pass membrane proteins into the endoplasmic reticulum (ER) membrane. Insertion of multi-pass membrane proteins is mediated by the multi-pass translocon complex and takes place following membrane insertion of the first few transmembrane segments of proteins by the SEC61 complex to promote insertion of subsequent transmembrane regions.

Identifier: GO:0160063
Parent terms: is a protein insertion into ER membrane
Aspect: biological process
Evidence codes: IBA biological aspect of ancestor; IEA electronic annotation; ISO sequence orthology; ISS sequence or structural similarity

Genes annotated directly (2):
- Ccdc47 (coiled-coil domain containing 47): involved in, ISS; IBA; IEA; ISO
- Nomo1 (nodal modulator 1): involved in, ISS; IEA

Genes annotated directly: involved in, ISS; IEA; ISO (5):
- Ncln (nicalin)
- Rab5if (RAB5 interacting factor)
- Tmco1 (transmembrane and coiled-coil domains 1)
- Tmem147 (transmembrane protein 147)
- Wdr83os (WD repeat domain 83 opposite strand)
